# interleukin-8 receptor binding

Organism: Canis lupus familiaris
Source: Gene Ontology annotations
Aspect: molecular function
Evidence codes: IEA electronic annotation

Binding to an interleukin-8 receptor.

Genes annotated directly (1):
- CXCL8 (C-X-C motif chemokine ligand 8): enables, IEA

Identifier: GO:0005153
Parent terms: is a CXCR chemokine receptor binding
